GO term: molting cycle, chitin-based cuticle
Species: Drosophila melanogaster
Database: Gene Ontology annotations
Description: The periodic shedding of part or all of a chitin-based cuticle, which is then replaced by a new cuticle. An example of this is found in Drosophila melanogaster.
Identifier: GO:0007591
Synonyms: chitin-based cuticle molting cycle
Parent terms: is a molting cycle
Child terms with annotated genes: chitin-based cuticle sclerotization (11); puparial adhesion (9); ecdysis, chitin-based cuticle (21); chitin-based cuticle attachment to epithelium (3); cuticle development involved in chitin-based cuticle molting cycle (34)
Aspect: biological process
Evidence codes: IGI genetic interaction; IMP mutant phenotype

Genes annotated directly (13):
- Npc1a (Niemann-Pick type C-1a): involved in, IMP PMID:16221727
- Mmp1 (Matrix metalloproteinase 1): involved in, IMP PMID:20513443
- CG33557 (uncharacterized protein): involved in, IMP PMID:39312662
- crc (cryptocephal): involved in, IMP PMID:10924469
- ecd (ecdysoneless): involved in, IMP PMID:15128659
- Eip75B (Ecdysone-induced protein 75B): involved in, IMP PMID:12194852
- Pka-R1 (Protein kinase, cAMP-dependent, regulatory subunit type 1): involved in, IMP PMID:11333238
- tap (target of Poxn): involved in, IMP PMID:39312662
- rig (rigor mortis): involved in, IMP PMID:14645129
- Alh (Alhambra): involved in, IMP PMID:11165485
- spok (spookier): involved in, IMP PMID:16949568
- rut (rutabaga): involved in, IGI with Itpr PMID:11333238
- Itpr (Inositol 1,4,5,-trisphosphate receptor): involved in, IGI with rut PMID:11333238

Further genes annotated to more specific terms (75):
Apc Apc2 arm ATP7 Axn Burs CCAP-R Cht12 Cht2 Cht5 Cht6 Cht7 Cht8 Cht9 ck CrebA Ddc dpy Duox e EcR Eh Eig71Ee Eogt ETH
fz fz2 Gld Hmgcr Hug Idgf1 Idgf3 Idgf4 Idgf6 jar knk l(2)gl Lcp1 Lcp2 Lcp3 Lcp65Ab1 Lcp65Ag1 Lcp9 lgs Lpt Mes2 obst-A pan Pburs pio
ple pot Pu pygo Sar1 Sec13 Sec23 serp sgg Sgs1 Sgs3 Sgs4 Sgs5 Sgs5bis Sgs7 Sgs8 SoxN speck SrpRbeta stw Swip-1 verm wg Ype Zyx
